# cholesterol-5,6-oxide hydrolase activity

Organism: Bos taurus
Source: Gene Ontology annotations
Aspect: molecular function
Evidence codes: IEA electronic annotation; ISS sequence or structural similarity

Catalysis of the reactions: 5,6alpha-epoxy-5alpha-cholestan-3beta-ol + H2O = cholestane-3beta-5alpha,6beta-triol, and 5,6beta-epoxy-5beta-cholestan-3beta-ol + H2O = cholestane-3beta-5alpha,6beta-triol.

Genes annotated directly (2):
- DHCR7 (7-dehydrocholesterol reductase): enables, ISS; IEA
- EBP (EBP cholestenol delta-isomerase): enables, IEA

Identifier: GO:0033963
Parent terms: is a ether hydrolase activity
